Organism: Homo sapiens
Source: MSigDB 2026.2.Hs, GO biological process

Members (7):
- EGLN2 (egl-9 family hypoxia inducible factor 2)
- P4HB (prolyl 4-hydroxylase subunit beta)
- OGFOD1 (2-oxoglutarate and iron dependent oxygenase domain containing 1)
- PIN1 (peptidylprolyl cis/trans isomerase, NIMA-interacting 1)
- PPIA (peptidylprolyl isomerase A)
- PPIL1 (peptidylprolyl isomerase like 1)
- P3H2 (prolyl 3-hydroxylase 2)

Gene list: GOBP_PEPTIDYL_PROLINE_MODIFICATION
peptidyl-proline modification
Exact source: GO:0018208
